Organism: Homo sapiens
Source: miEAA, GO Annotations indirect mature

microRNAs (12):
hsa-miR-181a-5p, hsa-miR-181b-5p, hsa-miR-181c-5p, hsa-miR-181d-5p, hsa-miR-26b-5p, hsa-miR-3116, hsa-miR-4317, hsa-miR-4761-5p, hsa-miR-6514-3p, hsa-miR-661, hsa-miR-6894-3p, hsa-miR-7978

microRNA set: maintenance of protease location in mast cell secretory granule (GO:0033373)
